Tuft progenitor cell, Small intestine
Homo sapiens, CellMarker 2.0

Papers: Tracing the temporal-spatial transcriptome landscapes of the human fetal digestive tract using single-cell RNA-sequencing. Nature cell biology 2018 (PMID 29802404)
Tissue: Small intestine
Condition: normal

Marker genes (10):
- ZNF609 (zinc finger protein 609): single-cell sequencing (PMID 29802404)
- NECAP1 (NECAP endocytosis associated 1): single-cell sequencing (PMID 29802404)
- IER3 (immediate early response 3): single-cell sequencing (PMID 29802404)
- TUBA8 (tubulin alpha 8): single-cell sequencing (PMID 29802404)
- ARG2 (arginase 2): single-cell sequencing (PMID 29802404)
- GSS (glutathione synthetase): single-cell sequencing (PMID 29802404)
- HOXA5 (homeobox A5): single-cell sequencing (PMID 29802404)
- H1-0 (H1.0 linker histone): reported as H1F0; single-cell sequencing (PMID 29802404)
- CCL2 (C-C motif chemokine ligand 2): single-cell sequencing (PMID 29802404)
- TPM2 (tropomyosin 2): single-cell sequencing (PMID 29802404)
